# CORL24

Organism: Homo sapiens
Source: Harmonizome dataset CCLE Cell Line Gene Mutation Profiles
Set type: cell line
Association: gene-cell line associations by mutation of gene in cell line
Measurement: gene mutation by hybrid capture sequencing

disease: carcinoma, small cell (Cell Line Ontology, CLO_0002588)

Genes (93):
- AAK1 (AP2 associated kinase 1)
- ACACA (acetyl-CoA carboxylase alpha)
- ADAM17 (ADAM metallopeptidase domain 17)
- ADAM28 (ADAM metallopeptidase domain 28)
- ADGRB3 (adhesion G protein-coupled receptor B3)
- ADGRG4 (adhesion G protein-coupled receptor G4)
- AIFM1 (apoptosis inducing factor mitochondria associated 1)
- AKAP12 (A-kinase anchoring protein 12)
- APBB1IP (amyloid beta precursor protein binding family B member 1 interacting protein)
- APC (APC regulator of Wnt signaling pathway)
- AURKC (aurora kinase C)
- BCR (BCR activator of RhoGEF and GTPase)
- CACNB2 (calcium voltage-gated channel auxiliary subunit beta 2)
- CCNE1 (cyclin E1)
- CHD1 (chromodomain helicase DNA binding protein 1)
- CLTCL1 (clathrin heavy chain like 1)
- COQ8A (coenzyme Q8A)
- CREB3L2 (cAMP responsive element binding protein 3 like 2)
- CSMD3 (CUB and Sushi multiple domains 3)
- CTNNA2 (catenin alpha 2)
- CTSV (cathepsin V)
- CXCL12 (C-X-C motif chemokine ligand 12)
- DDR2 (discoidin domain receptor tyrosine kinase 2)
- EIF4E (eukaryotic translation initiation factor 4E)
- EPHB6 (EPH receptor B6)
- ETV1 (ETS variant transcription factor 1)
- FLI1 (Fli-1 proto-oncogene, ETS transcription factor)
- FMN2 (formin 2)
- FN1 (fibronectin 1)
- GRIK1 (glutamate ionotropic receptor kainate type subunit 1)
- GUCY2C (guanylate cyclase 2C)
- HEPH (hephaestin)
- HNF1A (HNF1 homeobox A)
- IDH1 (isocitrate dehydrogenase (NADP(+)) 1)
- ILK (integrin linked kinase)
- ITIH6 (inter-alpha-trypsin inhibitor heavy chain family member 6)
- ITPR2 (inositol 1,4,5-trisphosphate receptor type 2)
- KLK7 (kallikrein related peptidase 7)
- KMT2C (lysine methyltransferase 2C)
- KSR1 (kinase suppressor of ras 1)
- LRRC7 (leucine rich repeat containing 7)
- MAML2 (mastermind like transcriptional coactivator 2)
- MAML3 (mastermind like transcriptional coactivator 3)
- MAP3K1 (mitogen-activated protein kinase kinase kinase 1)
- MAP3K14 (mitogen-activated protein kinase kinase kinase 14)
- MECOM (MDS1 and EVI1 complex locus)
- MLLT3 (MLLT3 super elongation complex subunit)
- MOS (MOS proto-oncogene, serine/threonine kinase)
- MYLK (myosin light chain kinase)
- NCAM1 (neural cell adhesion molecule 1)
- NCAPD3 (non-SMC condensin II complex subunit D3)
- NCOA3 (nuclear receptor coactivator 3)
- NFIA (nuclear factor I A)
- NPR1 (natriuretic peptide receptor 1)
- NR1H2 (nuclear receptor subfamily 1 group H member 2)
- NUMA1 (nuclear mitotic apparatus protein 1)
- PASK (PAS domain containing serine/threonine kinase)
- PAX3 (paired box 3)
- PCSK7 (proprotein convertase subtilisin/kexin type 7)
- PER1 (period circadian regulator 1)
- PHF3 (PHD finger protein 3)
- PIK3C2G (phosphatidylinositol-4-phosphate 3-kinase catalytic subunit type 2 gamma)
- PLEKHA5 (pleckstrin homology domain containing A5)
- PML (PML nuclear body scaffold)
- PMS1 (PMS1 homolog 1, mismatch repair system component)
- PPP3R2 (protein phosphatase 3 regulatory subunit B, beta)
- PRKDC (protein kinase, DNA-activated, catalytic subunit)
- PSEN1 (presenilin 1)
- PTPRC (protein tyrosine phosphatase receptor type C)
- RAPGEF2 (Rap guanine nucleotide exchange factor 2)
- RASGRF1 (Ras protein specific guanine nucleotide releasing factor 1)
- RB1 (RB transcriptional corepressor 1)
- RECQL4 (RecQ like helicase 4)
- RPS6KA4 (ribosomal protein S6 kinase A4)
- RPS6KL1 (ribosomal protein S6 kinase like 1)
- SLC22A15 (solute carrier family 22 member 15)
- SLCO4A1 (solute carrier organic anion transporter family member 4A1)
- STK31 (serine/threonine kinase 31)
- TAF15 (TATA-box binding protein associated factor 15)
- TERT (telomerase reverse transcriptase)
- TGFB2 (transforming growth factor beta 2)
- TLK1 (tousled like kinase 1)
- TLR7 (toll like receptor 7)
- TP53 (tumor protein p53)
- TPR (translocated promoter region, nuclear basket protein)
- TRIM37 (tripartite motif containing 37)
- TRPS1 (transcriptional repressor GATA binding 1)
- TTK (TTK protein kinase)
- TTN (titin)
- UNC13C (unc-13 homolog C)
- VEGFC (vascular endothelial growth factor C)
- WIF1 (Wnt inhibitory factor 1)
- WRN (WRN RecQ like helicase)
